# X-linked exudative vitreoretinopathy 2

Organism: Homo sapiens
Source: Alliance of Genome Resources disease annotations
Evidence codes: IAGP association of genotype and phenotype

An exudative vitreoretinopathy that has material basis in mutation in NDP on chromosome Xp11.3.

Associated genes (1):
- NDP (norrin cystine knot growth factor NDP): implicated, IAGP PMID:8252044; IAGP

Identifier: DOID:0111413
Synonyms: EVR2; EVRX; familial exudative vitreoretinopathy, 2; familial exudative vitreoretinopathy, X-linked recessive; FEVRX; FEVR, X-Linked
Parent terms: is a exudative vitreoretinopathy; is a X-linked monogenic disease
